# xylosylprotein 4-beta-galactosyltransferase activity

Organism: Drosophila melanogaster
Source: Gene Ontology annotations
Aspect: molecular function
Evidence codes: EXP inferred from experiment; IBA biological aspect of ancestor; IDA direct assay; IEA electronic annotation

Catalysis of the reaction: UDP-galactose + O-beta-D-xylosylprotein = UDP + 4-beta-D-galactosyl-O-beta-D-xylosylprotein.

Genes annotated directly (1):
- beta4GalT7 (beta-4-galactosyltransferase 7): enables, IDA PMID:12215432; EXP PMID:12244071; IDA PMID:12590131; EXP PMID:20236943; 2 more

Identifier: GO:0046525
Synonyms: UDP-galactose:xylose galactosyltransferase activity
Parent terms: is a UDP-galactosyltransferase activity; is a catalytic activity, acting on a glycoprotein
